Set: ccl25
Organism: Homo sapiens
Source: Harmonizome dataset GeneRIF Biological Term Annotations
Set type: biological term
Association: gene-biological term associations from literature-supported statements describing functions of genes
Measurement: association by literature curation
chemokine (C-C motif) ligand 25. This antimicrobial gene belongs to the subfamily of small cytokine CC genes. Cytokines are a family of secreted proteins involved in immunoregulatory and inflammatory processes. The CC cytokines are proteins characterized by two adjacent cysteines. The cytokine encoded by this gene displays chemotactic activity for dendritic cells, thymocytes, and activated macrophages but is inactive on peripheral blood lymphocytes and neutrophils. The product of this gene binds to chemokine receptor CCR9. Alternative splicing results in multiple transcript variants. [provided by RefSeq, Sep 2014] (NCBI Entrez Gene Database, 6370)

Genes (4):
- CCL25 (C-C motif chemokine ligand 25)
- CCL28 (C-C motif chemokine ligand 28)
- CCR9 (C-C motif chemokine receptor 9)
- MADCAM1 (mucosal vascular addressin cell adhesion molecule 1)
